cone photoreceptor outer segment
Xenopus tropicalis, Gene Ontology annotations

The outer segment of a vertebrate cone photoreceptor that contains membrane discs that are contiguous with the ciliary membrane and containing opsin photoreceptor proteins.

Identifier: GO:0120199
Parent terms: is a photoreceptor outer segment
Aspect: cellular component
Evidence codes: IBA biological aspect of ancestor

Genes annotated directly: is active in, IBA (4):
guca1a, guca1b, guca1bl, LOC100379842
